G protein gated Potassium channels
Homo sapiens, Harmonizome dataset Reactome Pathways 2014

Link: http://www.reactome.org/PathwayBrowser/#/R-HSA-1296059
Set type: pathway

Genes (25):
GNGT1 GNB3 GNG7 KCNJ9 KCNJ16 GNG3 KCNJ2 KCNJ10 KCNJ5 KCNJ12 GNB2 KCNJ3 GNG10 GNB1 KCNJ15 GNG5 KCNJ6 GNG12 GNG2 GABBR2 GABBR1 GNG4 GNG8 KCNJ4 GNGT2
